Organism: Macaca mulatta
Source: Gene Ontology annotations
Aspect: cellular component
Evidence codes: IBA biological aspect of ancestor; IEA electronic annotation

Genes annotated directly (5):
- TSEN2: part of, IEA; IBA
- TSEN34: part of, IEA; IBA
- TSEN54: part of, IBA; IEA
- CLP1 (cleavage factor polyribonucleotide kinase subunit 1): part of, IEA
- TSEN15: part of, IEA

GO term: tRNA-intron endonuclease complex
A protein complex that catalyzes the endonucleolytic cleavage of pre-tRNA, producing 5'-hydroxyl and 2',3'-cyclic phosphate termini, and specifically removing the intron.
Identifier: GO:0000214
Synonyms: SEN complex; tRNA splicing endonuclease complex
Parent terms: is a nuclear protein-containing complex; is a endoribonuclease complex
